platelet activating factor receptor activity
Macaca mulatta, Gene Ontology annotations

Combining with platelet activating factor to initiate a change in cell activity.

Identifier: GO:0004992
Synonyms: PAF receptor activity
Parent terms: is a G protein-coupled receptor activity
Aspect: molecular function
Evidence codes: IEA electronic annotation

Genes annotated directly (1):
- PTAFR (platelet activating factor receptor): enables, IEA
